Organism: Homo sapiens
Source: KEA3, GTEx.coexp library
Content: genes co-expressed with the kinase across GTEx samples

Co-expressed genes (300):
WDR86, MAT2A, CPQ, KCNJ16, ZNF90, PLVAP, DMRT3, RAB11B, FRAS1, PRDX1, SLC4A5, KLHL14, DANT2, TBL1Y, LIPG, PLA2G6, PKHD1L1, TBL1XR1, MROH1, TCERG1L-AS1, KATNIP, KRT7-AS, PDE8B, FSCN2, IYD,
ZNF606, KRT7, SLC26A7, ITSN2, TPO, PTPN9, SPRING1, PLA2R1, ANKRD20A8P, RAG2, CRYGN, DUOXA1, LINC01806, ARHGAP8, WDR6, GAL3ST3, C16orf89, PIGO, ID4, HOOK2, RAP1GAP, ZMIZ2, OR11L1, TMEM50B, ITGB3,
ZNF114, CDC50B, ZNF551, EPM2AIP1, SALL4, PEF1, PAN2, MIR135A2, TLE6, RASSF4, ENOSF1, LINC01586, ADGRG1, DEFB131A, TMED4, GGT3P, PATZ1, KDM1B, MGAT4C, NPNT, BEND7, IFT25, LINC00896, UST, CROT,
PBX4, FOXE1, ZNF512B, DUOX2, IL15, LPCAT2, SPG7, LRP2, OBSL1, TMEM234, TMEM147-AS1, ENTREP1, MPPED2, FRMPD3, PLEKHH1, MIR3907, AKT2, ZNF135, TRMT9B, C16orf46, TXNL1, PAPOLG, LINC01834, PABPC1L, BCAM,
HIRA, KCNC3, DIO2, SUCNR1, CLN5, ATP1A1, RING1, UNC5C, STX12, TRIB1, UBXN11, TMEM267, KNSTRN, APLP2, RAB36, MSANTD2, DYNC2I2, PRKX, LRP5L, CCL21, AGRN, PRPF40B, KATNAL2, GLCCI1, FNDC1,
RBM19, DDX17, ST3GAL5, LINC02036, PPP6R3, PPIL2, HHEX, BMP8A, LNCNEF, MBIP, DIO1, PAX8, COL4A3, GFRA2, PARM1, NKX2-1-AS1, MARVELD2, FAHD2A, OR2A42, DAPK2, MESD, POLI, ZMAT1, ZNF76, FBN3,
DNAAF4, WWTR1-AS1, AMELY, THUMPD3-AS1, GOLGA8A, SLC26A4, SLC4A11, TMT1A, TG, IVD, ST3GAL1, ABHD11, LRRC75B, PGAP3, CRABP1, UBA1, MBD6, LINC01571, COL23A1, FREM2, YY1, LRP8, PGF, ZNF486, ZBED2,
OR2T33, TFF3, MT1F, OR2A1, TSHR, LINC01508, RHPN1, ZNF737, PAX8-AS1, RECQL5, CSGALNACT1, GOLGA8B, USP49, SNX22, ATP13A4, HSD17B4, SLC12A8, MRPS25, LY6S-AS1, MTCH1, MUC15, SORD, LCN12, ZNF676, TPMT,
SPINT1-AS1, SLC16A11, CABIN1, SHISA2, PPP1R13B, LINC01519, NEK8, SNX1, ASAH1, CYTH2, TDRP, HOOK3, GGT2P, ADM2, GOLGA8M, AFAP1L2, IGFN1, CTSB, SCUBE3, OGFOD3, PLPP3, RCBTB1, LUC7L, TCERG1L, EPOR,
DRC11, LINC01444, FLT4, HEMK1, SLC25A29, APTR, MNMIP1, SLC20A2, ITPR3, MTERF4, PCSK2, VEGFA, SALL1, DGKI, CALR, GOLGA8Q, MHENCR, AHI1-DT, PTCSC2, IFT140, LINC00336, IPCEF1, AFF1, PI4KB, PIGQ,
CPAP, ZNF804B, CANX, FAAH, SEMA3D, NEBL-AS1, NKX2-1, ATP8A1, FGFRL1, PHF20L1, RMST, GMEB2, ISM1, MPPED2-AS1, CREB3L2, FAM167A, TMEM243, PCED1A, LIPI, SNX5, ATN1, SMAD9, OSBPL3, RIOX2, RNF170,
SFTA3, EFCAB13, MMP15, SLCO2A1, ZNF154, SLC5A8, PLEKHG4B, NEAT1, LINC01886, S100A13, HSP90B1, GLIS3, RTN4RL2, SLC17A5, GOLGA8R, LUC7L2, INPP5J, WFDC8, RGL3, CCDC57, TSTD1, WDR72, PDIA3, PRTG, SDC2

Kinase: GRK1 (G protein-coupled receptor kinase 1)
